# ASCL4 (achaete-scute family bHLH transcription factor 4)

Organism: Homo sapiens
Source: ChEA3 tissue library, muscle
Content: genes co-expressed with the factor in samples of this tissue

Co-expressed genes (300):
STOML3, MUC15, DCT, TF, S100A14, KRT1, KRTDAP, SCEL, KRT5, KRT10, EDAR, KRT15, IGFL1, AFP, TRIM29, AHSG, WNT3A, COL17A1, CIMIP1, FGG, GRHL3, TACSTD2, SLC22A7, APOA4, LMX1A,
FOXN1, TEKT1, SACK1C, APOC3, KRT4, A2ML1, H2AC18, SOX21, IVL, DRC1, GNRH2, KRT13, SLC2A14, FGA, ADAMTS19, BCL11B, UNC93A, H3C4, H2AC7, H2BC9, PGLYRP4, RP11-404G16.2, HS3ST6, GSTA3, EVPL,
MPPED1, WNT8B, FGB, ELF5, RBBP8NL, DSG1, OLFM3, NELL2, H1-3, DUOXA1, LYPD3, APOA1, H4C6, ORM1, CERS3, OTX2, LGALS7B, PTCH1, PFKFB4, FREM2, PPM1H, SLC2A3, H2AC8, CCL19, H3C11,
PLG, PRODH2, SACK1B, HPX, C8B, LIM2, F2, H3C7, TTR, VWA2, NKD1, KDM3A, CTD-2105E13.6, LEF1, GRHL2, LAMB4, APOC4-APOC2, WIF1, NECTIN4, FEZF1, CAPNS2, TTI2, DSC1, TEKT2, SPRR3,
BNIP3, H2BC14, ASGR2, FOXI3, RAB38, PRG3, ZP4, MPO, GATA3, KRT19, AADACL2, FHDC1, DDIT4, UGT2B11, TIMD4, ARSF, TFAP2B, RAB25, FAM81B, SLC2A1, SINHCAF, NPS, ZNF124, CFAP52, TET1,
MAP3K1, SOSTDC1, CES1P2, DNAI2, DSC3, VGLL1, H2BC5, APOA2, PIK3C2G, UPK1B, MMRN1, H3C2, KDF1, ZBBX, CDH1, SEMA3F, TCP11X2, LINC02914, SERPINB5, IRF6, ESRP1, GP9, TMEM207, SLC39A12, SERPINA6,
TFAP2C, RP11-459D22.1, ARMC3, NRXN1, ROBO2, GABRA2, GSTA2, SLC17A1, KNG1, CSRNP3, PLCH1, ZNF750, CRYBG2, IL36G, FOXJ1, DSG3, UGT2B10, BEND5, HK2, KRT77, DNAI1, FBN3, VWA3A, RCOR2, H2AC21,
CCL21, GJB6, GRHL1, FNDC1, RP11-1180F24.3, NSUN7, DIO1, MLLT3, TPI1, AXIN2, FZD10, CLDN19, CD300A, FGF11, H3C8, ABCA12, WNT6, SERPINA1, CD164L2, OXGR1, LHX5, EMILIN3, SERPINA7, ZNF436, SEMA6A,
PRTG, TMEM132C, TRPM1, KIF20A, PKP3, VPREB1, KDM2B, RBM46, ARID3B, GPI, ARL5B, RSBN1, ADGRV1, XKR7, SKIDA1, SLITRK6, DSC2, FZD3, PTPRZ1, RAB11FIP4, PPP1R17, CNTN2, TP53AIP1, ZNRF3, MYO5B,
PLP1, LIPK, TMPRSS11F, PPP1CC, SPINT1, H2BC12, TGIF2, FGFR3, SERPINB9, MTFP1, WNK3, BCL11A, TET1P1, H3C12, KDM5B, ENO1, TMEM26, MSX2, CNTNAP4, SFN, SPTSSB, KCNH8, RHOV, TMPRSS6, LMX1B,
FAM162A, RHPN2, AC104389.2, CLXN, CDC42BPG, PLPPR5, WNT1, H2AC13, FAM169A, N4BP2, ATP13A4, ATP12A, DPYS, SP6, WNT2B, MAP3K19, GRAMD2A, ZNF516, POU2F1, FGFR2, SLC22A6, HMGCLL1, GPR37, SOX4, PRTN3,
H2BC26, C6orf118, ZNF12, C2orf72, PLCXD1, F11R, TRPM3, CXCL13, ASXL3, RAB20, CBLC, ACVR2B, HIC2, EFNA3, PLEKHG4B, ATXN7L3B, KRT78, SDK2, CFAP144, GRIA2, DSP, LIX1, GRID2, AKAP14, ZBTB10
